Gene set: meiosis I cytokinesis (GO:0007110)
Species: Drosophila melanogaster
Database: FlyEnrichr library GO Biological Process 2018
Set type: genes annotated to a Gene Ontology biological process

Genes (16):
- Klp67A (Kinesin-like protein at 67A)
- bond (james bond)
- Exo84 (Exocyst 84)
- Klp3A (Kinesin-like protein at 3A)
- vib (vibrator)
- fwd (four wheel drive)
- Det (Deterin)
- Nup107 (Nucleoporin 107kD)
- sau (sauron)
- brun (brunelleschi)
- Lam (Lamin)
- Sec8 (Secretory 8)
- dia (diaphanous)
- fws (four way stop)
- ghi (ghiberti)
- pbl (pebble)
